Organism: Homo sapiens
Source: Human Phenotype Ontology gene annotations

Genes with this phenotype in their diseases (2):
- RPS6KA3 (ribosomal protein S6 kinase A3): Coffin-Lowry syndrome (ORPHA:192, frequent)
- FLNA (filamin A): cardiac valvular dysplasia, X-linked (OMIM:314400)

Phenotype: Short chordae tendineae of the tricuspid valve
Abnormally short chordae tendineae of the tricuspid valve.
Identifier: HP:0006692
Parent terms: is a Abnormal tricuspid chordae tendinae morphology
